Gene set: Intracranial Embolism and Thrombosis
Species: Homo sapiens
Database: Harmonizome dataset CTD Gene-Disease Associations
Link: http://ctdbase.org/detail.go?type=disease&acc=MESH:D002542
Set type: disease
Association: gene-disease associations by manual literature curation
Measurement: association by literature curation

Genes (14):
- PLAU (plasminogen activator, urokinase)
- PLAT (plasminogen activator, tissue type)
- SERPINC1 (serpin family C member 1)
- F2 (coagulation factor II, thrombin)
- F7 (coagulation factor VII)
- RPSA (ribosomal protein SA)
- PROS1 (protein S)
- PROC (protein C, inactivator of coagulation factors Va and VIIIa)
- LDB2 (LIM domain binding 2)
- PTBP2 (polypyrimidine tract binding protein 2)
- COL1A1 (collagen type I alpha 1 chain)
- PTPRA (protein tyrosine phosphatase receptor type A)
- CYP1A2 (cytochrome P450 family 1 subfamily A member 2)
- PRKCB (protein kinase C beta)
